Compound: CAY10770
Species: Homo sapiens
Database: Probes & Drugs

Targets (6):
- CYP1A2 (cytochrome P450 family 1 subfamily A member 2): biochemical pActivity 4.26
- CYP2B6 (cytochrome P450 family 2 subfamily B member 6): biochemical pActivity 4.21
- CYP2C8 (cytochrome P450 family 2 subfamily C member 8): biochemical pActivity 4.08
- CYP4F12 (cytochrome P450 family 4 subfamily F member 12): cellular pActivity 4.24
- CYP4F8 (cytochrome P450 family 4 subfamily F member 8): cellular pActivity 4.19
- CYP4Z1 (cytochrome P450 family 4 subfamily Z member 1): inhibitor; biochemical pActivity 5.23; cellular pActivity 5.66
